PMC4053969-gb-2013-14-7-r81-S3.XLSX-YB1-targeted-genes-gene YBX1
Homo sapiens, Enrichr library Rummagene transcription factors

Study: PMC4053969
Set type: gene sets mined from supplementary tables of open-access papers
Resource: https://rummagene.com/

Genes (213):
AAK1, ABL1, ADAM22, ADAMTS20, ADCY2, ADGB, ADHFE1, ADIPOR2, AFF2, AGBL4, ANKRD17, AP3B1, AR, ARHGAP18, ARHGAP6, ASIC2, ASTN2, BCKDHB, BLM, BMP2K, BRINP1, C5, C8orf44-SGK3, CA10, CCDC110,
CCDC30, CCDC6, CDH12, CDH18, CFAP210, CHIA, CHIC1, CHUK, CLVS1, CNBD1, CNOT8, CNTN6, CNTRL, COL24A1, CRB1, CTNNA3, CTNND2, DACH2, DDR2, DENND4A, DHX32, DIPK1A, DLG2, DNAAF6, DNAH14,
DNM3, DOCK7, DPYD, DSCAM, DSE, DZIP3, EDA, EEF1A1, EEF1A1P5, ENOX2, ERBB4, ERCC6, ESR1, FAF1, FAM184A, FAM199X, FBXL7, FGF13, FHIT, FHL1, FHL5, FIG4, FRK, FSIP1, FYB1,
GABRA3, GHR, GRIA3, GRIK2, GRM1, HBB, HBD, HDAC8, HEPH, HHAT, HMCN1, HMGCLL1, HS2ST1, HS3ST5, HS6ST3, HTR2C, IGF1, IL1RAPL1, IL1RAPL2, IPMK, ITPR2, KCNH1, KCNT2, KHDRBS2, KIAA1958,
KIFAP3, KSR2, LAMA2, LOXHD1, LRP1B, LRRC2, LRRC39, LSAMP, MACF1, MAMDC2, MAN1A1, MAP3K13, MAP3K7, MAP3K7CL, MCTP2, MEGF9, MGMT, MID1, MTCL3, MTERF1, MTHFS, NALF1, NEK7, NELL1, NIPBL,
NKAIN2, NPSR1, NR5A2, NRK, NTNG1, NUP210L, OPRM1, PACRG, PASD1, PDE4DIP, PDE7B, PEX3, PHKA1, PIK3C2G, PIK3R5, PKIB, PLCXD3, PLG, PNMA3, POLE2, POPDC1, PPIL4, PRKN, PTBP2, PTPRK,
PTPRZ1, RAD50, RADX, RALGAPB, RBBP6, RC3H1, RGS7, RIMS2, RLF, RNGTT, ROBO2, RWDD1, S100PBP, SCAF8, SELENOP, SENP6, SERINC1, SGCZ, SGK3, SHROOM4, SIPA1L2, SLC17A1, SLC22A15, SLC25A21, SLC35F1,
SLC44A5, SLC9A6, SLF2, SMAP1, SPECC1, ST6GALNAC3, STK4, STN1, STXBP5L, SUPT3H, SUSD4, SYNE1, TAB2, TAF1A, TAF2, TANC2, TAS2R39, TASP1, TAX1BP1, TBC1D23, TBL1XR1, TCF7L1, TENM1, THSD4, TMCO5A,
TMEM117, TOR1AIP1, TRDN, USP25, UTP20, UTRN, VPS13C, WDSUB1, WIPF1, WWP2, ZBTB35, ZMAT1, ZSWIM5
